# collagen type ix trimer

Organism: Homo sapiens
Source: Harmonizome dataset COMPARTMENTS Text-mining Protein Localization Evidence Scores
Set type: cellular component
Association: protein-cellular component associations from automated text-mining of biomedical literature
Measurement: association by text-mining

A collagen heterotrimer containing type IX alpha chains in alpha1(IX)alpha2(IX)alpha3(IX) trimers; type IX collagen triple helices associate to form a structure that links glycosaminoglycans to type II collagen fibrils. (Gene Ontology, GO_0005594)

Genes (34):
COL9A3, COL9A1, CEMIP, CRYM, JAM2, ACAN, CNMD, COL9A2, MIA, CRABP1, HAPLN1, MATN3, FOXJ1, LAMC2, S100A1, UBA52, SOX9, BMP6, UBB, B3GAT1, ENO1, COMP, CLDN4, AGT, TGFB3,
VCAN, BGN, BMP7, MAG, CA2, NFAT5, VDR, FN1, COL1A2
